# Oropharynx (Excludes Nasopharynx)

Organism: Homo sapiens
Source: Harmonizome dataset DisGeNET Gene-Disease Associations
Set type: disease
Association: gene-disease associations curated from genetic association studies
Measurement: genetic association by data aggregation from genome-wide association and other genetic association studies

Genes (88):
ANO1, ARHGEF2, ARMH1, ASIC3, BCL2, BRD4, BSG, CASP3, CASP9, CCND1, CDKN1A, CDKN2A, CDX2, CHRM3, CIITA, CRP, CXCL12, CXCR4, DCTN6, EBNA1BP2, EPCAM, EPS8, ERBB2, ERCC1, ERCC5,
F11R, FGFR3, FGFR4, GAL, GALNS, GAST, HOPX, HSPD1, IFI27, IFNA1, IFNA13, IGF1, IL9, ITK, KRAS, LANCL1, LRP5, MAGEA1, MAGEA2, MAGEA2B, MAGED4, MAGED4B, MAPK1, MMP1, MOK,
MPI, MUC1, NEIL1, NEIL2, NKX2-1, NPC1, NT5E, PAGR1, PDXP, PECAM1, PIK3CA, PRG4, PSMD7, PSMD9, RABEPK, RPSA, S100A8, SERPING1, SMARCB1, SMUG1, SNAP25, SOD2, SPESP1, TFE3, TGFB1,
TICAM2, TMED7, TMED7-TICAM2, TNF, TP53, TP63, TRPA1, TRPM8, TRPV1, TSPO, TTF1, XPA, ZNRD2

Link: https://www.disgenet.org/browser/0/1/0/C0549523
